# Ulnar deviation of the 4th finger

Organism: Homo sapiens
Source: Human Phenotype Ontology gene annotations

Displacement of the 4th finger towards the ulnar side (i.e., towards the 5th finger).

Genes with this phenotype in their diseases (1):
- HOXD13 (homeobox D13): syndactyly type 5 (OMIM:186300, 12/13)

Identifier: HP:0009278
Synonyms: Ulnar deviation of the ring finger
Parent terms: is a Deviation of the 4th finger; is a Ulnar deviation of finger
